metachromatic leukodystrophy
Xenopus tropicalis, Alliance of Genome Resources disease annotations

A sphingolipidosis characterized by the accumulation of sulfatides in cells, especially the myelin producing cells of the nervous system.

Identifier: DOID:10581
Synonyms: ARSA deficiency; arylsulfatase A deficiency; Arylsulfatase A Deficiency Disease; Cerebral sclerosis, Diffuse, Metachromatic Form; cerebroside sulfatase deficiency; Cerebroside Sulphatase Deficiency Disease
Parent terms: is a sphingolipidosis; is a Sulfatidosis; is a Hereditary Central Nervous System Demyelinating Diseases
Child terms with annotated genes: combined saposin deficiency (2)
Evidence codes: IEA electronic annotation

Associated genes (6):
- arsa (arylsulfatase A, gene 1): implicated via orthology, IEA based on ARSA (Hsa), Arsa (Mmu)
- arsa.2 (arylsulfatase A, gene 2): implicated via orthology, IEA based on ARSA (Hsa), Arsa (Mmu)
- LOC100494563 (myelin and lymphocyte protein): implicated via orthology, IEA based on MAL (Hsa)
- mal (mal, T cell differentiation protein): implicated via orthology, IEA based on MAL (Hsa)
- psap (prosaposin (variant Gaucher disease and variant metachromatic leukodystrophy)): implicated via orthology, IEA based on PSAP (Hsa), Psap (Mmu)
- XB5862139 (provisional ortholog of mal, T cell differentiation protein): implicated via orthology, IEA based on MAL (Hsa)

Further genes annotated to more specific terms (1):
sftpb
